Organism: Mus musculus
Source: Enrichr library Allen Brain Atlas 10x scRNA 2021
Set type: marker genes of a cell type
Resource: https://portal.brain-map.org/

Up-regulated or higher (29):
9630002D21Rik, Abtb1, BC030500, Cxxc4, Cyfip1, Daam1, Dock7, Elapor2, Ell2, Fam3c, Fkbp3, Gclm, Glce, Gm14325, Gm16083, Gm28175, Gnai2, Ifitm10, Kif26b, Lurap1l, Masp1, Mcc, Oprm1, Retreg1, Sema3a,
Sh3kbp1, Shroom2, Tbl1x, Tmem126a

Down-regulated or lower (14):
Fry Lzts1 Elmod1 Dpp10 Ptk2b Unc5c Sv2b Gabra2 Ppm1l Mt3 Rprml Fam81a Apba1 Ntrk3

Gene set: Mouse 68 Sst
